Organism: Mus musculus
Source: Gene Ontology annotations
Aspect: biological process
Evidence codes: IBA biological aspect of ancestor; IDA direct assay; IEA electronic annotation; IMP mutant phenotype; ISO sequence orthology

Genes annotated directly (9):
- Hcn1 (hyperpolarization activated cyclic nucleotide gated potassium channel 1): involved in, IBA; ISO; IEA
- Hcn2 (hyperpolarization-activated, cyclic nucleotide-gated K+ 2): involved in, IBA
- Hcn3 (hyperpolarization-activated, cyclic nucleotide-gated K+ 3): involved in, IBA; IEA; ISO
- Hcn4 (hyperpolarization-activated, cyclic nucleotide-gated K+ 4): involved in, IBA; IEA; ISO
- Kiss1r (KISS1 receptor): involved in, IDA PMID:18434521
- Npff (neuropeptide FF-amide peptide precursor): involved in, ISO; IEA
- Ntsr1 (neurotensin receptor 1): involved in, ISO; IEA
- Rangrf (RAN guanine nucleotide release factor): involved in, IMP (occurs in fetal cardiomyocyte) PMID:23420830; IEA; ISO
- Trpc4 (transient receptor potential cation channel, subfamily C, member 4): involved in, IDA PMID:18434521

Genes annotated directly: involved in, ISO (5):
- B2m (beta-2 microglobulin)
- Camk2d (calcium/calmodulin-dependent protein kinase II, delta)
- Fgf12 (fibroblast growth factor 12)
- Nedd4l (neural precursor cell expressed, developmentally down-regulated gene 4-like)
- Slc9a3 (solute carrier family 9 (sodium/hydrogen exchanger), member 3)

Further genes annotated to more specific terms (46):
- Lrrk2 (leucine-rich repeat kinase 2)
- Smad7 (SMAD family member 7)
- Clcn2 (chloride channel, voltage-sensitive 2)
- Fhl1 (four and a half LIM domains 1)
- Cacna1g (calcium channel, voltage-dependent, T type, alpha 1G subunit)
- Parp1 (poly (ADP-ribose) polymerase family, member 1)
- Tbx5 (T-box 5)
- Oga (O-GlcNAcase)
- Ngfr (nerve growth factor receptor (TNFR superfamily, member 16))
- Creb1 (cAMP responsive element binding protein 1)
- Abcd1 (ATP-binding cassette, sub-family D member 1)
- Ptpn3 (protein tyrosine phosphatase, non-receptor type 3)
- Cav3 (caveolin 3)
- Gclm (glutamate-cysteine ligase, modifier subunit)
- Myoc (myocilin)
- P2rx7 (purinergic receptor P2X, ligand-gated ion channel, 7)
- Scn2b (sodium channel, voltage-gated, type II, beta)
- Gja5 (gap junction protein, alpha 5)
- Trpv1 (transient receptor potential cation channel, subfamily V, member 1)
- Gclc (glutamate-cysteine ligase, catalytic subunit)
- Ppp2r3c (protein phosphatase 2, regulatory subunit B'', gamma)
- Trpm4 (transient receptor potential cation channel, subfamily M, member 4)
- Rbfox2 (RNA binding protein, fox-1 homolog (C. elegans) 2)
- Bok (BCL2-related ovarian killer)
- Hsh2d (hematopoietic SH2 domain containing)
- Alox12 (arachidonate 12-lipoxygenase)
- Scn10a (sodium channel, voltage-gated, type X, alpha)
- Cacna1d (calcium channel, voltage-dependent, L type, alpha 1D subunit)
- Mllt11 (myeloid/lymphoid or mixed-lineage leukemia; translocated to, 11)
- Tspo (translocator protein)
- Src (src proto-oncogene, non-receptor tyrosine kinase)
- Cacna1c (calcium channel, voltage-dependent, L type, alpha 1C subunit)
- Ank3 (ankyrin 3, epithelial)
- Rack1 (receptor for activated C kinase 1)
- Scn5a (sodium channel, voltage-gated, type V, alpha)
- Fzd9 (frizzled class receptor 9)
- Got1 (glutamic-oxaloacetic transaminase 1, soluble)
- Kdr (kinase insert domain protein receptor)
- Alb (albumin)
- Scn3b (sodium channel, voltage-gated, type III, beta)
- Gpd1l (glycerol-3-phosphate dehydrogenase 1-like)
- Dcn (decorin)
- Slmap (sarcolemma associated protein)
- Gja1 (gap junction protein, alpha 1)
- Adcy10 (adenylate cyclase 10)
- Scn1b (sodium channel, voltage-gated, type I, beta)

GO term: regulation of membrane depolarization
Any process that modulates the rate, frequency or extent of membrane depolarization. Membrane depolarization is the process in which membrane potential changes in the depolarizing direction from the resting potential, usually from negative to positive.
Identifier: GO:0003254
Parent terms: is a regulation of membrane potential; is a regulation of cellular process
Regulates: regulates membrane depolarization
Child terms with annotated genes: regulation of mitochondrial depolarization (24); regulation of atrial cardiac muscle cell membrane depolarization (10); regulation of ventricular cardiac muscle cell membrane depolarization (7); regulation of membrane depolarization during action potential (7); negative regulation of membrane depolarization (9); positive regulation of membrane depolarization (18)
